Organism: Drosophila melanogaster
Source: Gene Ontology annotations
Aspect: cellular component
Evidence codes: IBA biological aspect of ancestor; IDA direct assay; IEA electronic annotation; IGI genetic interaction; IPI physical interaction; TAS traceable author statement

Genes annotated directly (5):
- pnut (peanut): part of, IDA PMID:18987337; IPI PMID:24633326; IPI with Septin1, Septin2 PMID:25355953; IGI with Septin1, Septin2 PMID:37329886; 3 more
- Septin1: part of, IDA PMID:18987337; IPI PMID:24633326; IPI with Septin1, pnut PMID:25355953; IGI with pnut PMID:37329886; 4 more
- Septin2: part of, IDA PMID:18987337; IPI PMID:24633326; IPI with pnut, Septin2 PMID:25355953; IGI with pnut PMID:37329886; 4 more
- Septin4: part of, TAS PMID:38728140; IBA; IEA
- Septin5: part of, TAS PMID:38728140; IBA; IEA

GO term: septin complex
A protein complex containing septins. Typically, these complexes contain multiple septins and are oligomeric.
Identifier: GO:0031105
Parent terms: is a protein-containing complex; part of cell cortex; part of septin cytoskeleton
